GO term: metanephric nephron tubule morphogenesis
Species: Rattus norvegicus
Database: Gene Ontology annotations
Description: The process in which the anatomical structures of a metanephric nephron tubule are generated and organized. A metanephric nephron tubule is an epithelial tube that is part of the metanephric nephron, the functional part of the metanephros.
Identifier: GO:0072282
Parent terms: is a nephron tubule morphogenesis; is a metanephric tubule morphogenesis; part of metanephric nephron tubule development; part of metanephric nephron morphogenesis
Child terms with annotated genes: metanephric distal tubule morphogenesis (1); metanephric nephron tubule formation (4)
Aspect: biological process
Evidence codes: IEA electronic annotation; ISO sequence orthology

Genes annotated directly (3):
- Hes1 (hes family bHLH transcription factor 1): involved in, IEA; ISO
- Hes5 (hes family bHLH transcription factor 5): involved in, ISO
- Lgr4 (leucine-rich repeat-containing G protein-coupled receptor 4): involved in, IEA; ISO

Further genes annotated to more specific terms (5):
Sox9 Pkd1 Pax8 Sox8 Pax2
